Organism: Homo sapiens
Source: Enrichr library Rare Diseases GeneRIF Gene Lists
Set type: genes associated with a disease
Resource: https://www.ncbi.nlm.nih.gov/gene/about-generif

Genes (60):
SEC23B, BMPR1A, COL3A1, MSTN, NEO1, SERPINE1, APOE, KRT8, WNT5A, PROCR, FTL, SLC11A2, MAPT, HAMP, PCSK7, GSTT1, CYP2E1, KRT18, MSH2, HRES1, TGFB1, CYBA, TF, FGFR4, ACE,
CYP1A1, SPINK1, COL5A2, HP, B2M, TMPRSS6, TFRC, CYP1A2, HFE, FGB, MLH1, ITGB3, BMP6, MTHFR, SERPINA1, BMP2, HLA-DRB1, F5, SLC40A1, HHIPL2, HJV, FXN, NOS3, CCR5, SLC12A3,
GSTM1, TFR2, IGF2R, ELMO1, GSTP1, AGTR1, HLA-A, HMOX1, HBB, ALAS2

Gene set: Hemochromatosis type 2
